fatty acid 2-hydroxylase activity
Caenorhabditis elegans, Gene Ontology annotations

Catalysis of the hydroxylation of the C-2 position in a fatty acid. The 2-hydroxylation may occur on free fatty acids or within the fatty acyl chain of a sphingolipid.

Identifier: GO:0080132
Synonyms: fatty acid alpha-hydroxylase activity
Parent terms: is a oxidoreductase activity, acting on paired donors, with incorporation or reduction of molecular oxygen, another compound as one donor, and incorporation of one atom of oxygen
Aspect: molecular function
Evidence codes: IBA biological aspect of ancestor; IEA electronic annotation

Genes annotated directly (1):
- fath-1 (Fatty acid 2-hydroxylase): enables, IEA; IBA
